# Unilateral Hypotonia

Organism: Homo sapiens
Source: DisGeNET, curated associations
Class: Sign or Symptom

Associated genes (6):
- ABAT (4-aminobutyrate aminotransferase): score 0.30; CTD; 1 papers
- LETM1 (leucine zipper and EF-hand containing transmembrane protein 1): score 0.30; CTD; 1 papers
- MECP2 (methyl-CpG binding protein 2): score 0.30; CTD; 1 papers
- RRM2B (ribonucleotide reductase regulatory TP53 inducible subunit M2B): score 0.30; CTD; 1 papers
- CHST14 (carbohydrate sulfotransferase 14): score 0.30; CTD; 1 papers
- KANSL1 (KAT8 regulatory NSL complex subunit 1): score 0.30; CTD; 2 papers

UMLS: C0751330
